# Roundabout binding

Organism: Gallus gallus
Source: Gene Ontology annotations
Aspect: molecular function
Evidence codes: IBA biological aspect of ancestor; IEA electronic annotation

Binding to Roundabout (ROBO) receptor, a transmembrane receptor.

Genes annotated directly (4):
- SLIT2 (slit guidance ligand 2): enables, IBA; IEA
- SLIT3 (slit guidance ligand 3): enables, IBA; IEA
- MYO9B (myosin IXB): enables, IEA
- SLIT1 (slit guidance ligand 1): enables, IBA; IEA

Identifier: GO:0048495
Parent terms: is a signaling receptor binding
